cytoskeleton-nuclear membrane anchor activity
Macaca mulatta, Gene Ontology annotations

The binding activity of a molecule that brings together a cytoskeletal protein or protein complex and a nuclear membrane lipid or membrane-associated protein, in order to maintain the localization of the cytoskeleton at a specific location of the nuclear membrane.

Identifier: GO:0140444
Synonyms: cytoskeletal protein-nuclear membrane adaptor activity; cytoskeletal protein-nuclear membrane anchor activity; cytoskeleton nuclear membrane anchor activity; nuclear membrane-cytoskeleton anchor activity
Parent terms: is a protein-membrane adaptor activity
Aspect: molecular function
Evidence codes: IBA biological aspect of ancestor; IEA electronic annotation

Genes annotated directly (2):
- AKAP6 (A-kinase anchoring protein 6): enables, IBA
- SYNE1 (spectrin repeat containing nuclear envelope protein 1): enables, IBA; IEA

Genes annotated directly: enables, IEA (4):
SUN1, SUN2, SYNE2, SYNE3
